peeling skin syndrome 4
Homo sapiens, Rat Genome Database disease ontology annotations

A peeling skin syndrome that has material basis in homozygous mutation in the CSTA gene on chromosome 3q21.1.

Identifier: DOID:0070523
Synonyms: CSTA-RELATED CONDITION; exfoliative ichthyosis, autosomal recessive, IBS-like; exfoliative ichthyosis, autosomal recessive, ichthyosis bullosa of Siemens-like; ichthyosis bullosa of Siemens-like; PSS4
Parent terms: is a peeling skin syndrome
Evidence codes: EXP inferred from experiment; IAGP association of genotype and phenotype

Genes annotated directly (2):
- CSTA (cystatin A): EXP from CTD; IAGP from ClinVar; IAGP from OMIM; 2 more
- KRT2 (keratin 2): IAGP from ClinVar PMID:25741868
